# type 1 parathyroid hormone receptor binding

Organism: Homo sapiens
Source: Gene Ontology annotations
Aspect: molecular function
Evidence codes: IEA electronic annotation; IMP mutant phenotype

Binding to a type 1 parathyroid hormone receptor.

Genes annotated directly (1):
- PTH (parathyroid hormone): enables, IMP (has input PTH1R) PMID:11604398; IEA

Identifier: GO:0031857
Parent terms: is a parathyroid hormone receptor binding
